# radial glial cell differentiation

Organism: Macaca mulatta
Source: Gene Ontology annotations
Aspect: biological process
Evidence codes: IEA electronic annotation

The process in which neuroepithelial cells of the neural tube give rise to radial glial cells, specialized bipotential progenitors cells of the brain. Differentiation includes the processes involved in commitment of a cell to a specific fate.

Genes annotated directly (2):
- FGF10 (fibroblast growth factor 10): involved in, IEA
- GPR157 (G protein-coupled receptor 157): involved in, IEA

Further genes annotated to more specific terms (1):
METTL14

Identifier: GO:0060019
Parent terms: is a glial cell differentiation
Child terms with annotated genes: forebrain radial glial cell differentiation (1)
